Disease: maturity-onset diabetes of the young type 7
Species: Rattus norvegicus
Database: Rat Genome Database disease ontology annotations
Description: A maturity-onset diabetes of the young that has material basis in heterozygous mutation in the KLF11 gene on chromosome 2p25.
Identifier: DOID:0111106
Synonyms: MODY7
Parent terms: is a maturity-onset diabetes of the young
Evidence codes: ISO sequence orthology

Genes annotated directly (1):
- Klf11 (KLF transcription factor 11): ISO from CTD; ISO from OMIM; ISO from ClinVar PMID:15774581
